Organism: Homo sapiens
Source: GenCC gene-disease validity submissions

Genes (1):
- ARPC1B (actin related protein 2/3 complex subunit 1B): definitive (autosomal recessive, ClinGen) PMID:27965109 PMID:28368018; strong (autosomal recessive, Labcorp Genetics (formerly Invitae)) PMID:27965109 PMID:28368018; strong (autosomal recessive, PanelApp Australia) PMID:28368018 PMID:33679784; supportive (autosomal recessive, Orphanet) PMID:28368018

Disease: platelet abnormalities with eosinophilia and immune-mediated inflammatory disease
Identifier: MONDO:0060583
